Organism: Saccharomyces cerevisiae S288C
Source: Gene Ontology annotations
Aspect: biological process
Evidence codes: IDA direct assay

Genes annotated directly (4):
- IRR1 (cohesin subunit IRR1): involved in, IDA PMID:11864574
- HPA3 (D-amino-acid N-acetyltransferase): involved in, IDA PMID:23775086
- MCD1 (kleisin alpha): involved in, IDA PMID:11864574
- HPA2 (histone acetyltransferase): involved in, IDA PMID:23775086

Further genes annotated to more specific terms (10):
ARD1 ECO1 MAK10 MAK3 MAK31 MDM20 NAT1 NAT2 NAT3 NAT5

GO term: protein acetylation
The addition of an acetyl group to a protein amino acid. An acetyl group is CH3CO-, derived from acetic [ethanoic] acid.
Identifier: GO:0006473
Synonyms: protein amino acid acetylation
Parent terms: is a protein acylation
Child terms with annotated genes: N-terminal protein amino acid acetylation (9); internal protein amino acid acetylation (1); peptidyl-lysine acetylation (1)
